hsa-miR-99b-5p
Homo sapiens, ENCORI (starBase), predicted sites supported by Argonaute CLIP-seq

Targets (208):
MINDY2, FOXO3, RAPH1, FOXA1, RAB3B, ERGIC1, NPC1, ZNF618, ICMT, TIMM10B, TTYH3, PTBP3, RCBTB1, HS3ST3B1, EPB41L1, NFYA, AGO2, ATP6AP1, ZFYVE9, API5, TULP4, WDR37, ZBTB16, PPM1H, HS1BP3,
CD93, PLCL2, SKI, ZNF483, FAIM2, DLG5, LRRN1, SMARCA4, RRAGD, CXCL16, FLNB, FZD5, JRK, IGF1R, MYCBP, FOSL2, GPR180, SETD1B, LIF, BEND7, DNASE2, GPRC5B, PRDM1, RAP1B, RIMS4,
FOXP1, DNAJB4, TSPYL4, CPEB2, NOL4L, MYCBP2, TRAK1, DNAJB6, ZNF197, NR6A1, ATP11A, GNL3L, MBTD1, ABHD2, EEF2K, HIPK2, NPR3, PHC3, PTGR3, EDC3, IMPDH1, ADAM19, NTRK3, EPDR1, AL139300.1,
SLC44A1, ZNF845, CHERP, KIF3C, GRHL1, PKNOX1, TBCB, ENTPD6, STAT5B, KDM6B, ANKRD52, SPOCK2, SLC35F1, U2SURP, RASA3, PTPN11, ZNF106, MTMR3, CELSR1, HENMT1, LRRC8B, E2F7, GMPS, RAC1, TRIM71,
DVL3, TMEM87B, CCDC124, IFIT2, PPP3CA, KBTBD8, SLC35F2, AL358472.7, PPP4R3B, CAPNS1, DCAF5, KLC1, HOXA1, NPDC1, PLEKHB2, KMT2D, ZBTB4, SULT4A1, CALM2, TSPAN14, SGPL1, CD274, JAGN1, PDXK, TRIB2,
VLDLR, SPEN, SLC25A38, ATP2B4, ILRUN, NMT1, TACC1, AIRIM, MAP9, FUT1, KIF1B, SMARCD1, CLDN11, PLBD2, BSG, MYADM, SMARCA5, CDC50A, RNF144B, MTOR, FGFR3, MBNL1, FANCI, SLC39A1, PODXL,
TSPYL2, PLEKHH1, PDE2A, RAB15, LRCH4, AC132217.2, NIPAL2, PDZD8, LRPAP1, FKBP5, CCDC117, MAPRE2, SYNCRIP, EPN2, WDFY3, PPIA, FZD8, AUTS2, RBFOX1, HIP1, SNX9, RAB6B, CDK6, TAOK1, SZRD1,
LARP4B, KIAA1191, MBD3, ZDHHC18, DYRK1A, FOXJ3, INSM1, ACADVL, PRKAB2, INO80D, JPH3, TRIB1, RMND5A, IREB2, FANCC, KLF3, COPS7B, FHL3, ZBTB7A, NKTR, ABHD4, NT5DC3, PFKFB3, IGF2, HYCC2,
LAMA5, ZFX, ZNF786, GOLM2, BAZ2A, RUNX3, PCSK9, MEAK7
